GO term: protein heterodimerization activity
Species: Dictyostelium discoideum
Database: Gene Ontology annotations
Description: Binding to a nonidentical protein to form a heterodimer.
Identifier: GO:0046982
Parent terms: is a protein dimerization activity
Aspect: molecular function
Evidence codes: IEA electronic annotation; IPI physical interaction; ISS sequence or structural similarity

Genes annotated directly (4):
- hcpB (HP1-like protein): enables, IPI with hcpA PMID:16524908
- smc3 (structural maintenance of chromosome protein): enables, ISS
- smc1 (structural maintenance of chromosome protein): enables, ISS
- hcpA (HP1-like protein): enables, IPI with hcpB PMID:16524908

Genes annotated directly: enables, IEA (33):
- DDB_G0268506 (hypothetical protein)
- DDB_G0272740 (hypothetical protein)
- DDB_G0278587 (hypothetical protein)
- DDB_G0279179 (hypothetical protein)
- DDB_G0284275 (hypothetical protein)
- DDB_G0285489 (hypothetical protein)
- DDB_G0285493 (hypothetical protein)
- dr1 (hypothetical protein)
- drap1 (hypothetical protein)
- H2Av1 (histone H2A domain-containing protein)
- H2Av2 (histone H2A domain-containing protein)
- H2Av3 (histone H2A domain-containing protein)
- H2AX (histone H2A)
- H2AZ (histone H2A)
- H2Bv1 (histone H2B domain-containing protein)
- H2Bv2 (histone H2B domain-containing protein)
- H2Bv3 (histone H2B domain-containing protein)
- H3a (histone H3)
- H3b (histone H3)
- H3c (histone H3)
- H3v1 (histone H3 domain-containing protein)
- H3v2 (histone H3 domain-containing protein)
- H4a (histone H4)
- H4b (histone H4)
- nfyB (hypothetical protein)
- nfyC-1 (hypothetical protein)
- nfyC-2 (hypothetical protein)
- taf11 (TFIID subunit)
- taf12 (TFIID subunit)
- taf13 (TFIID subunit)
- taf6 (TATA-binding protein-associated-factor)
- taf9 (TFIID subunit)
- ybl1 (DNA polymerase epsilon p17 subunit 3)
